basal ganglia disease
Rattus norvegicus, Alliance of Genome Resources disease annotations

A brain disease that is characterized by dysfunctional movement, located in basal ganglia that has material basis in diseased components of the basal ganglia and associated neural circuits.

Identifier: DOID:679
Synonyms: basal ganglia diseases; Basal Ganglia Disorder; basal ganglia disorders; Extrapyramidal Disorder; Extrapyramidal Disorders; Lenticulostriate Disorder
Parent terms: is a brain disease
Child terms with annotated genes: biotin-responsive basal ganglia disease (3); basal ganglia calcification (18); syndromic X-linked intellectual disability 5 (1); Parkinsonism (404); childhood-onset dystonia with optic atrophy and basal ganglia abnormalities (1); Woodhouse-Sakati syndrome (1); basal ganglia cerebrovascular disease (1); Gilles de la Tourette syndrome (9); Huntington's disease (140); pantothenate kinase-associated neurodegeneration (7); multiple system atrophy (24); progressive supranuclear palsy (8); Wilson disease (8); Dystonia Musculorum Deformans (7); frontotemporal dementia (68)
Further genes annotated only to more specific terms: 617
Evidence codes: IEA electronic annotation

Associated genes (10):
- LOC100360087 (ferritin light chain 1-like): implicated via orthology, IEA based on FTL (Hsa)
- LOC100362384 (ferritin light chain 1-like): implicated via orthology, IEA based on FTL (Hsa)
- LOC102549852 (ferritin light chain 1-like): implicated via orthology, IEA based on FTL (Hsa)
- Ftl1 (ferritin light chain 1): implicated via orthology, IEA based on FTL (Hsa)
- Ftl1l1 (ferritin light chain 1 like 1): implicated via orthology, IEA based on FTL (Hsa)
- Ftl1l6 (ferritin light chain 1 like 6): implicated via orthology, IEA based on FTL (Hsa)
- Ftl1-ps14 (ferritin light chain 1, pseudogene 14): implicated via orthology, IEA based on FTL (Hsa)
- Ftl1l5 (ferritin light chain 1 like 5): implicated via orthology, IEA based on FTL (Hsa)
- Ftl1l2 (ferritin light chain 1 like 2): implicated via orthology, IEA based on FTL (Hsa)
- Ftl1l7 (ferritin light chain 1 like 7): implicated via orthology, IEA based on FTL (Hsa)
